# GO0002218 activation of innate immune response

Organism: Homo sapiens
Source: miEAA, miRWalk GO mature

microRNAs (9):
hsa-miR-1-3p hsa-miR-124-3p hsa-miR-155-5p hsa-miR-186-5p hsa-miR-25-3p hsa-miR-26b-5p hsa-miR-335-5p hsa-miR-92a-3p hsa-miR-98-5p
